Gene list: ITGA9-AS1
Species: Homo sapiens
Database: Enrichr library lncHUB lncRNA Co-Expression
Set type: genes whose expression correlates most with the named gene across public RNA-seq samples
Resource: https://amp.pharm.mssm.edu/lnchub/

Genes (100):
NPNT FBXO7 CREB3L2 CERT1 ZCWPW2 CBX7 CCNI AFAP1L2 PDE5A PLPP3 ARMCX3 SLC5A3 RASA1 VSTM4 EPM2AIP1 SHE TRAK2 KCNJ16 LPCAT2 CREBRF MEGF9 DCSTAMP TMEM245 UNC5C DUSP6
DAPK2 SLC27A6 NR1D2 HHEX RTL4 ENTREP1 ECRG4 SNX1 ZBED2 RAPGEF3 DTX4 HIRA JADE1 UTRN MTHFR LMO3 SH3BGRL2 PDE1A ZBTB4 NPC2 ATP8A1 HEG1 SDC2 NR3C2 NHSL2
MGAT4C GABRB2 CC2D2B AFF1 ST3GAL5 PTPN21 SHROOM4 CTNNAL1 DOCK9 LCA5 ZDHHC2 C22orf39 BMAL1 ATP13A4 RXRG CRYBG3 NIPAL3 CTSB RBMS3 LONRF2 EXOC6 STX12 EPHA4 MUC15 TSHR
SLC39A10 CPQ TG FRMD3 TCERG1L SPRING1 PROS1 SNX25 ITGB3 PTPRM CRYGN ZNF431 ITGA9 APLP2 SLC17A5 CALCOCO1 MXRA7 PPP1R21 NOD1 ZNF430 CARF ARMCX2 ENTPD1 RAB27A XPC
